glyceraldehyde-3-phosphate dehydrogenase (NAD+) (phosphorylating) activity
Gallus gallus, Gene Ontology annotations

Catalysis of the reaction: D-glyceraldehyde 3-phosphate + phosphate + NAD+ = 3-phospho-D-glyceroyl phosphate + NADH + H+.

Identifier: GO:0004365
Parent terms: is a glyceraldehyde-3-phosphate dehydrogenase (phosphorylating, [NAD(P)+] ) activity
Aspect: molecular function
Evidence codes: IBA biological aspect of ancestor; IEA electronic annotation; ISS sequence or structural similarity

Genes annotated directly (2):
- GAPDH (glyceraldehyde-3-phosphate dehydrogenase): enables, IEA; ISS; IBA
- LOC107051217 (glyceraldehyde-3-phosphate dehydrogenase-like): enables, IEA
